microRNA set: spermine:oxygen oxidoreductase (spermidine-forming) activity
Species: Homo sapiens
Database: miEAA, miRPathDB GO Molecular function mature

microRNAs (1):
- hsa-miR-564
